# negative regulation of hematopoietic progenitor cell differentiation

Organism: Danio rerio
Source: Gene Ontology annotations
Aspect: biological process
Evidence codes: IMP mutant phenotype

Any process that stops, prevents or reduces the frequency, rate or extent of hematopoietic progenitor cell differentiation.

Genes annotated directly (1):
- nfkbiaa (nuclear factor of kappa light polypeptide gene enhancer in B-cells inhibitor, alpha a): acts upstream of or within, IMP PMID:25540193

Further genes annotated to more specific terms (3):
bloc1s2, dpf2, irf7

Identifier: GO:1901533
Synonyms: down regulation of haematopoietic progenitor cell differentiation; down regulation of haemopoietic progenitor cell differentiation; down regulation of hemopoietic progenitor cell differentiation; down-regulation of haematopoietic progenitor cell differentiation; down-regulation of haemopoietic progenitor cell differentiation; down-regulation of hemopoietic progenitor cell differentiation
Parent terms: is a negative regulation of cell differentiation; is a regulation of hematopoietic progenitor cell differentiation
Regulates: negatively regulates hematopoietic progenitor cell differentiation
Child terms with annotated genes: negative regulation of hematopoietic stem cell differentiation (1); negative regulation of myeloid progenitor cell differentiation (1); negative regulation of lymphoid progenitor cell differentiation (1)
